# LINC01066

Organism: Homo sapiens
Source: Enrichr library lncHUB lncRNA Co-Expression
Set type: genes whose expression correlates most with the named gene across public RNA-seq samples
Resource: https://amp.pharm.mssm.edu/lnchub/

Genes (100):
- PCDHGB5 (protocadherin gamma subfamily B, 5)
- NIM1K (NIM1 serine/threonine protein kinase)
- GPM6A (glycoprotein M6A)
- PCDHGA9 (protocadherin gamma subfamily A, 9)
- DENND2A (DENN domain containing 2A)
- PCDHGA3 (protocadherin gamma subfamily A, 3)
- GFAP (glial fibrillary acidic protein)
- HEPN1 (hepatocellular carcinoma, down-regulated 1)
- JAM2 (junctional adhesion molecule 2)
- CLIP3 (CAP-Gly domain containing linker protein 3)
- DTNA (dystrobrevin alpha)
- DNAJC18 (DnaJ heat shock protein family (Hsp40) member C18)
- POU3F2 (POU class 3 homeobox 2)
- TTYH1 (tweety family member 1)
- CYP46A1 (cytochrome P450 family 46 subfamily A member 1)
- RAB6B (RAB6B, member RAS oncogene family)
- MAP2 (microtubule associated protein 2)
- FEZ1 (fasciculation and elongation protein zeta 1)
- ASTN1 (astrotactin 1)
- ATP1A2 (ATPase Na+/K+ transporting subunit alpha 2)
- ATP1B2 (ATPase Na+/K+ transporting subunit beta 2)
- DNER (delta/notch like EGF repeat containing)
- PCDHGA11 (protocadherin gamma subfamily A, 11)
- RFX4 (regulatory factor X4)
- LSAMP (limbic system associated membrane protein)
- PCDHGA5 (protocadherin gamma subfamily A, 5)
- SNN (stannin)
- CERS1 (ceramide synthase 1)
- GPM6B (glycoprotein M6B)
- PCDHGB3 (protocadherin gamma subfamily B, 3)
- CTNNA2 (catenin alpha 2)
- SLCO1C1 (solute carrier organic anion transporter family member 1C1)
- SALL3 (spalt like transcription factor 3)
- PNMA2 (PNMA family member 2)
- MLC1 (modulator of VRAC current 1)
- QKI (QKI, KH domain containing RNA binding)
- PCDHGB4 (protocadherin gamma subfamily B, 4)
- RGMA (repulsive guidance molecule BMP co-receptor a)
- BAALC (BAALC binder of MAP3K1 and KLF4)
- BSN (bassoon presynaptic cytomatrix protein)
- PCDHGB2 (protocadherin gamma subfamily B, 2)
- FAM171B (family with sequence similarity 171 member B)
- OR10K2 (olfactory receptor family 10 subfamily K member 2)
- SLC1A3 (solute carrier family 1 member 3)
- PNMA8C (PNMA family member 8C)
- GDI1 (GDP dissociation inhibitor 1)
- ARNT2 (aryl hydrocarbon receptor nuclear translocator 2)
- PCDHGC5 (protocadherin gamma subfamily C, 5)
- PCDHGA4 (protocadherin gamma subfamily A, 4)
- APBA2 (amyloid beta precursor protein binding family A member 2)
- PCDHGA8 (protocadherin gamma subfamily A, 8)
- TMOD2 (tropomodulin 2)
- SEPTIN7 (septin 7)
- PPP2R2B (protein phosphatase 2 regulatory subunit Bbeta)
- B3GAT1 (beta-1,3-glucuronyltransferase 1)
- LRRC4B (leucine rich repeat containing 4B)
- MAP1A (microtubule associated protein 1A)
- SOX11 (SRY-box transcription factor 11)
- OR7A17 (olfactory receptor family 7 subfamily A member 17)
- CORO2B (coronin 2B)
- TEX26 (testis expressed 26)
- NACC2 (NACC family member 2)
- SLC1A2 (solute carrier family 1 member 2)
- KIF1B (kinesin family member 1B)
- NRCAM (neuronal cell adhesion molecule)
- PCDHGA1 (protocadherin gamma subfamily A, 1)
- CDK5R1 (cyclin dependent kinase 5 regulatory subunit 1)
- APC2 (APC regulator of Wnt signaling pathway 2)
- NCAM1 (neural cell adhesion molecule 1)
- SYT11 (synaptotagmin 11)
- MAPK8IP1 (mitogen-activated protein kinase 8 interacting protein 1)
- GDF1 (growth differentiation factor 1)
- TSC22D4 (TSC22 domain family member 4)
- APC (APC regulator of Wnt signaling pathway)
- TUBA1A (tubulin alpha 1a)
- FMN2 (formin 2)
- TUBB2A (tubulin beta 2A class IIa)
- PCDHGA12 (protocadherin gamma subfamily A, 12)
- DPYSL2 (dihydropyrimidinase like 2)
- GPR37L1 (G protein-coupled receptor 37 like 1)
- PCDHGA7 (protocadherin gamma subfamily A, 7)
- SLC39A12 (solute carrier family 39 member 12)
- NRXN2 (neurexin 2)
- PLEKHB1 (pleckstrin homology domain containing B1)
- TUBB2B (tubulin beta 2B class IIb)
- ELAVL3 (ELAV like RNA binding protein 3)
- CTNND2 (catenin delta 2)
- PCDHGA2 (protocadherin gamma subfamily A, 2)
- DCLK2 (doublecortin like kinase 2)
- MAP1B (microtubule associated protein 1B)
- PSD2 (pleckstrin and Sec7 domain containing 2)
- MAGI2 (membrane associated guanylate kinase, WW and PDZ domain containing 2)
- PCYT1B (phosphate cytidylyltransferase 1B, choline)
- REEP2 (receptor accessory protein 2)
- FGF1 (fibroblast growth factor 1)
- VXN (vexin)
- HEPACAM (hepatic and glial cell adhesion molecule)
- PCDHGB6 (protocadherin gamma subfamily B, 6)
- NOVA2 (NOVA alternative splicing regulator 2)
- PCDHGA6 (protocadherin gamma subfamily A, 6)
